Organism: Homo sapiens
Source: miEAA, NPInter mature

microRNAs (27):
- hsa-miR-378b
- hsa-miR-1206
- hsa-miR-145-3p
- hsa-miR-579-3p
- hsa-miR-214-3p
- hsa-miR-619-3p
- hsa-miR-576-3p
- hsa-miR-1290
- hsa-miR-4263
- hsa-miR-499a-3p
- hsa-miR-10b-3p
- hsa-miR-761
- hsa-miR-593-3p
- hsa-miR-3127-5p
- hsa-miR-433-3p
- hsa-miR-1299
- hsa-miR-422a
- hsa-miR-2117
- hsa-miR-4280
- hsa-miR-378c
- hsa-miR-3167
- hsa-miR-1469
- hsa-miR-383-5p
- hsa-miR-378a-3p
- hsa-miR-591
- hsa-miR-876-3p
- hsa-miR-4257

microRNA set: GLOD4
